# Hematopoietic stem cells, Blood

Organism: Mus musculus
Source: singleCellBase
Tissue: Blood

Markers, PMID 30283141 (1):
Lin-KitSca1

Markers, PMID 30561434 (1):
Fgd5

Markers, PMID 32413320 (2):
- Sca1
- Kit (Kit proto-oncogene receptor tyrosine kinase)

Markers, PMID 33147438 (1):
- Procr (protein C receptor, endothelial)

Papers: Single-cell transcriptomics of 20 Mouse organs creates a Tabula Muris | Murine HSCs contribute actively to native hematopoiesis but with reduced differentiation capacity upon aging | An Engineered CRISPR-Cas9 Mouse Line for Simultaneous Readout of Lineage Histories and Gene Expression Profiles in Single Cells | Two Aldehyde Clearance Systems Are Essential to Prevent Lethal Formaldehyde Accumulation in Mouse and Humans
